EN1
Homo sapiens, Harmonizome dataset Pathway Commons Protein-Protein Interactions

engrailed homeobox 1. Homeobox-containing genes are thought to have a role in controlling development. In Drosophila, the 'engrailed' (en) gene plays an important role during development in segmentation, where it is required for the formation of posterior compartments. Different mutations in the mouse homologs, En1 and En2, produced different developmental defects that frequently are lethal. The human engrailed homologs 1 and 2 encode homeodomain-containing proteins and have been implicated in the control of pattern formation during development of the central nervous system. [provided by RefSeq, Jul 2008] (NCBI Entrez Gene Database, 2019)

Link: http://www.ncbi.nlm.nih.gov/gene/2019
Set type: interacting protein
Association: protein-protein associations from low-throughput or high-throughput protein-protein interaction data
Measurement: association by data aggregation

Genes (3):
JUN PAX6 TLE1
